positive regulation of clathrin coat assembly
Canis lupus familiaris, Gene Ontology annotations

Any process that activates or increases the frequency, rate or extent of clathrin coat assembly.

Identifier: GO:1905445
Synonyms: positive regulation of clathrin cage assembly; up regulation of clathrin cage assembly; up regulation of clathrin coat assembly; up-regulation of clathrin cage assembly; up-regulation of clathrin coat assembly; upregulation of clathrin cage assembly
Parent terms: is a positive regulation of protein-containing complex assembly; is a regulation of clathrin coat assembly
Regulates: positively regulates clathrin coat assembly
Aspect: biological process
Evidence codes: IEA electronic annotation

Genes annotated directly (1):
- HIP1R (huntingtin interacting protein 1 related): involved in, IEA
